Organism: Drosophila melanogaster
Source: FlyEnrichr library GO Biological Process 2018
Set type: genes annotated to a Gene Ontology biological process

Genes (15):
alpha-Man-Ia, alpha-Man-Ib, alpha-Man-Ic, alpha-Man-IIa, alpha-Man-IIb, beta4GalT7, CG12715, CG12910, CG3655, CG9395, fdl, Gnptab, Hexo1, ninaA, Oga

Set: N-glycan processing (GO:0006491)
